Organism: Homo sapiens
Source: ChEA3 tissue library, urinary
Content: genes co-expressed with the factor in samples of this tissue

Co-expressed genes (300):
RP11-90H3.1 FEM1AP2 FKBP4P6 RSPH6A TUBBP1 PBX2P1 EEF1A1P2 SLC25A1P3 TMEM105 NPM1P14 NXT1P1 RP3-347M6.2 ACTBP8 GAPDHP2 NBPF17P AC003006.7 RP11-627K11.1 INSM1 PKD1P6 RP11-2C24.5 GJD2 ADIPOR1P2 PKNOX2 ZNF598 EIF4A1P7
GBP1P1 RPL27AP5 ZNF703 AC002069.5 TUBB8P4 ZNF574 ESRRAP1 AJM1 HMGB2P1 FSCN1P1 WBP1LP6 FAM90A14 CTD-2571E19.3 BICC1 EEF1GP5 RPS2P6 RBM20 RPS26P28 AC037459.4 PRELID3BP6 RPL7AP73 RPSAP46 RP11-261C10.8 RPL7P54 RP11-476M19.1
RNPS1P1 PRR18 AC009299.5 RP11-125H8.1 AP000354.2 NOXO1 PPP1R26P1 RPL4P5 H2AC3P DNAJB5P1 P2RY11 NF1P5 TNRC18P3 CTB-33G10.1 SMIM45 PHB1P11 RPS2P45 RP11-395C17.1 FCGR2A METTL8P1 ADAM29 RP11-710M11.1 VRK3 CEP57L1P1 CCDC166
MAPK8IP2 RCC2P7 ELK2AP RP11-41L14.1 CICP20 GNG13 RP11-561B11.1 EEF1A1P8 RP11-12D5.5 KIF26A PHB1P3 KIF4B GBX2 MNX1 RP11-254A17.1 RPSAP4 CHCHD2P6 ETF1P1 ERICH3 HSPA8P8 HMGB1P48 FOXR1 HERC2P10 CTD-2375G15.1 RP5-1107A17.2
AC006538.4 KSR1P1 AC093698.1 CDC42SE1 MKNK2P1 SCAF1 URB2 HNRNPFP1 AC003002.4 RP11-206P5.2 PAICSP6 MBD3 RP1-309K20.6 RPSAP2 SOCS7 RPS2P52 RP11-14K2.1 AC012354.8 RP11-296P7.4 NBPF13P TUBBP10 FOXO3B ZNF282 RP11-424C20.2 CICP9
RP3-337H4.6 RPL32P31 RP11-278L15.6 HMX1 ATP1A3 RP11-528A10.1 KMT2B RP11-274J2.1 RP3-469D22.1 YAP1P1 DMBX1 CDC20P1 GUCA1B PROB1 MKRN4P MAP3K10 LRFN3 LRFN1 MED15P9 FAM90A5 CAPN15 XRCC6P2 RP11-289I10.2 RP11-335F8.2 RP11-578F21.10
SCAND3 AC103564.6 RPL9P18 TCAF1P1 EPHA8 XRCC6P5 RP11-454K7.2 GSC2 RPS2P48 LHFPL4 NHP2P2 FASTK GJC2 NTN3 RPL5P7 FOXD1 RP11-227D13.2 APC2 CTD-2033A16.2 KRT18P17 SPHAR PAK4 RP11-889L3.1 RPS24P13 SKI
NTF6A ATP5F1AP3 LMTK1 NBPF25P PIEZO1P2 PARP1P1 MAP1S FOXB1 BAK1P2 BTF3P4 CTU1 FKRP ZXDA CACNA1A ICAM4 CTD-2547L16.3 LMTK2 RP11-439L8.2 ZC3H4 ISL2 RPSAP10 ACTG1P16 POM121L3P RP11-778D9.4 HSP90AA2P
ZNF536 RP11-296L22.7 HSP90AA4P ARHGDIA RP6-186E3.1 ZNF687 RP11-356O22.4 ZNF37CP RP11-545M17.3 TUBB8P8 MS4A4E RP11-166J5.1 FOXI3 SEPTIN7P4 HNRNPLP2 RP11-552E4.2 SETD1B FOXK1 HRK FRMD8P1 RP11-377D9.1 RPS7P1 KRT18P42 AC098826.4 ZFP64P1
RPL5P1 RP5-1128N12.2 LRP3 PRR12 AL050303.12 ABHD17AP5 SEPTIN7P5 CCT6P4 TIGD5 HNRNPCL3 KRT18P8 MRPS21P6 POM121L4P AC002310.13 SETP14 EEF1A1P21 FAM90A8 BARHL1 KCNJ18 NUTF2P8 ALG14 RP11-261C10.7 GAPDHP1 PRRC2A RP11-713C19.2
NOC2LP2 POM121L8P ANP32D RP11-483K5.2 TASL AMDHD1 SH2B2 LPCAT2BP BCLAF1P1 BSN HNRNPCL2 FMR1 FEM1AP1 YY1 GAPDHP20 RP11-361F15.5 RP11-552O4.2 RPL7AP11 RP11-6K23.1 RPL3P10 DRD4 KRT18P25 RP11-1H8.4 ZNF807P ZNF526
RP1-232L24.4 NPM1P33 RP11-496I2.4 PGAM1P9 FUT1 CASKIN1 RP5-827C21.1 KRT18P37 RP11-274J15.2 CYP3A43 BCAR1P1 RPL21P127 NUDT19 ACTMAP HOMER2P2 TBL3 RPL7AP30 POLRMTP1 HNRNPCP6 ZNF646 RPL3P8 SETSIP EEF1A1P30 FAM90A9 RP11-813P10.2

Transcription factor: TBPL2 (TATA-box binding protein like 2)
